Organism: Mus musculus
Source: Gene Ontology annotations
Aspect: molecular function
Evidence codes: IEA electronic annotation; ISO sequence orthology; ISS sequence or structural similarity

Genes annotated directly (1):
- Ep300 (E1A binding protein p300): enables, ISS; IEA; ISO

GO term: histone H3K122 acetyltransferase activity
Catalysis of the reaction: acetyl-CoA + histone H3 L-lysine (position 122) = CoA + histone H3 N6-acetyl-L-lysine (position 122).
Identifier: GO:0140908
Synonyms: histone acetylase activity (H3-K122 specific); histone acetyltransferase activity (H3-K122 specific); histone H3-K122 acetyltransferase activity; histone lysine N-acetyltransferase activity (H3-K122 specific)
Parent terms: is a histone H3 acetyltransferase activity
